# Sprengel deformity

Organism: Homo sapiens
Source: DisGeNET, all sources
Class: Congenital Abnormality

Score 0.1 to 0.3 (29):
- BRAF (B-Raf proto-oncogene, serine/threonine kinase)
- COL3A1 (collagen type III alpha 1 chain)
- EFNB1 (ephrin B1)
- EMD (emerin)
- FHL1 (four and a half LIM domains 1)
- HSPG2 (heparan sulfate proteoglycan 2)
- LMNA (lamin A/C)
- MEOX1 (mesenchyme homeobox 1)
- NPR2 (natriuretic peptide receptor 2)
- PAX3 (paired box 3)
- PTCH1 (patched 1)
- PTPN11 (protein tyrosine phosphatase non-receptor type 11)
- RAF1 (Raf-1 proto-oncogene, serine/threonine kinase)
- RPL11 (ribosomal protein L11)
- TBX2 (T-box transcription factor 2)
- TBX5 (T-box transcription factor 5)
- TBX3 (T-box transcription factor 3)
- THRB (thyroid hormone receptor beta)
- PTCH2 (patched 2)
- GDF3 (growth differentiation factor 3)
- SF3B4 (splicing factor 3b subunit 4)
- SEPTIN9 (septin 9)
- SYNE2 (spectrin repeat containing nuclear envelope protein 2)
- SYNE1 (spectrin repeat containing nuclear envelope protein 1)
- SUFU (SUFU negative regulator of hedgehog signaling)
- TMCO1 (transmembrane and coiled-coil domains 1)
- TMEM43 (transmembrane protein 43)
- THOC6 (THO complex subunit 6)
- GDF6 (growth differentiation factor 6)

UMLS: C0152438
